Organism: Mus musculus
Source: miEAA, miRTarBase mature

microRNAs (4):
mmu-miR-1943-5p, mmu-miR-3473a, mmu-miR-185-5p, mmu-miR-882

microRNA set: Mro
